Gene list: KYSE-410
Species: Homo sapiens
Database: Harmonizome dataset GDSC Cell Line Gene Expression Profiles
Description: disease: carcinoma, squamous cell (Cell Line Ontology, CLO_0007133)
Set type: cell line
Association: gene-cell line associations by differential expression of gene across cell lines
Measurement: gene expression by microarray

High expression (113):
- PRIM2 (DNA primase subunit 2)
- ERAL1 (Era like 12S mitochondrial rRNA chaperone 1)
- FLOT2 (flotillin 2)
- TRAF4 (TNF receptor associated factor 4)
- RPA3 (replication protein A3)
- MRPL11 (mitochondrial ribosomal protein L11)
- MSH5 (mutS homolog 5)
- PIK3C2G (phosphatidylinositol-4-phosphate 3-kinase catalytic subunit type 2 gamma)
- PGAP3 (post-GPI attachment to proteins phospholipase 3)
- SUPT6H (SPT6 homolog, histone chaperone and transcription elongation factor)
- SDF2 (stromal cell derived factor 2)
- DYNC2H1 (dynein cytoplasmic 2 heavy chain 1)
- SYPL1 (synaptophysin like 1)
- PSMD3 (proteasome 26S subunit, non-ATPase 3)
- STARD3 (StAR related lipid transfer domain containing 3)
- SRSF6 (serine and arginine rich splicing factor 6)
- BCAT2 (branched chain amino acid transaminase 2)
- MUC4 (mucin 4, cell surface associated)
- CPT1A (carnitine palmitoyltransferase 1A)
- SHANK2 (SH3 and multiple ankyrin repeat domains 2)
- SYNCRIP (synaptotagmin binding cytoplasmic RNA interacting protein)
- SRSF7 (serine and arginine rich splicing factor 7)
- DIO2 (iodothyronine deiodinase 2)
- POLDIP2 (DNA polymerase delta interacting protein 2)
- PLA2G10 (phospholipase A2 group X)
- CCNC (cyclin C)
- NUP37 (nucleoporin 37)
- ANXA10 (annexin A10)
- CDC45 (cell division cycle 45)
- UVRAG (UV radiation resistance associated)
- SEPTIN8 (septin 8)
- DDX43 (DEAD-box helicase 43)
- DDX47 (DEAD-box helicase 47)
- BIRC2 (baculoviral IAP repeat containing 2)
- IFT20 (intraflagellar transport 20)
- GTF2I (general transcription factor IIi)
- THADA (THADA armadillo repeat containing)
- CPSF6 (cleavage and polyadenylation specific factor 6)
- SKIL (SKI like proto-oncogene)
- GRB7 (growth factor receptor bound protein 7)
- UPK1B (uroplakin 1B)
- ME1 (malic enzyme 1)
- SSH3 (slingshot protein phosphatase 3)
- TTC27 (tetratricopeptide repeat domain 27)
- NAA30 (N-alpha-acetyltransferase 30, NatC catalytic subunit)
- SSPN (sarcospan)
- SLC29A3 (solute carrier family 29 member 3)
- ZNF180 (zinc finger protein 180)
- TMEM123 (transmembrane protein 123)
- ZNF274 (zinc finger protein 274)
- ERBB2 (erb-b2 receptor tyrosine kinase 2)
- EHD4 (EH domain containing 4)
- PTK2 (protein tyrosine kinase 2)
- DTX2P1-UPK3BP1-PMS2P11 (DTX2P1-UPK3BP1-PMS2P11 readthrough, transcribed pseudogene)
- PPARG (peroxisome proliferator activated receptor gamma)
- ZKSCAN5 (zinc finger with KRAB and SCAN domains 5)
- STYXL1 (serine/threonine/tyrosine interacting like 1)
- COQ3 (coenzyme Q3, methyltransferase)
- CCN6 (cellular communication network factor 6)
- ZWILCH (zwilch kinetochore protein)
- GALNT1 (polypeptide N-acetylgalactosaminyltransferase 1)
- GRHL2 (grainyhead like transcription factor 2)
- YAP1 (Yes1 associated transcriptional regulator)
- MAD2L1BP (MAD2L1 binding protein)
- TOE1 (target of EGR1, exonuclease)
- SETMAR (SET and mariner transposase domain methyltransferase)
- RXRA (retinoid X receptor alpha)
- FGF12 (fibroblast growth factor 12)
- UFD1 (ubiquitin recognition factor in ER associated degradation 1)
- RARG (retinoic acid receptor gamma)
- IBTK (inhibitor of Bruton tyrosine kinase)
- CYB5R4 (cytochrome b5 reductase 4)
- PNMT (phenylethanolamine N-methyltransferase)
- TMBIM1 (transmembrane BAX inhibitor motif containing 1)
- GLTP (glycolipid transfer protein)
- HOXA2 (homeobox A2)
- NDUFB5 (NADH:ubiquinone oxidoreductase subunit B5)
- CYP2J2 (cytochrome P450 family 2 subfamily J member 2)
- ZNF211 (zinc finger protein 211)
- HIRA (histone cell cycle regulator)
- GABRR1 (gamma-aminobutyric acid type A receptor subunit rho1)
- LYRM2 (LYR motif containing 2)
- CDC42 (cell division cycle 42)
- ZNF473 (zinc finger protein 473)
- OSTF1 (osteoclast stimulating factor 1)
- LSM3 (LSM3 homolog, U6 small nuclear RNA and mRNA degradation associated)
- ENY2 (ENY2 transcription and export complex 2 subunit)
- IFT52 (intraflagellar transport 52)
- LSM5 (LSM5 homolog, U6 small nuclear RNA and mRNA degradation associated)
- TP53TG1 (TP53 target 1)
- PSCA (prostate stem cell antigen)
- PTPRB (protein tyrosine phosphatase receptor type B)
- CASP1 (caspase 1)
- BID (BH3 interacting domain death agonist)
- NPAT (nuclear protein, coactivator of histone transcription)
- LPCAT3 (lysophosphatidylcholine acyltransferase 3)
- ARPC1A (actin related protein 2/3 complex subunit 1A)
- HSDL2 (hydroxysteroid dehydrogenase like 2)
- BLCAP (BLCAP apoptosis inducing factor)
- E2F8 (E2F transcription factor 8)
- EBAG9 (estrogen receptor binding site associated antigen 9)
- FADD (Fas associated via death domain)
- KCNN4 (potassium calcium-activated channel subfamily N member 4)
- CALML5 (calmodulin like 5)
- ING2 (inhibitor of growth family member 2)
- COQ6 (coenzyme Q6, monooxygenase)
- CLXN (calaxin)
- PARL (presenilin associated rhomboid like)
- SAGE1 (sarcoma antigen 1)
- JADE2 (jade family PHD finger 2)
- KRT13 (keratin 13)
- DAZAP2 (DAZ associated protein 2)
- CMTM6 (CKLF like MARVEL transmembrane domain containing 6)

Low expression (321):
IKBKG ARMCX3 HPS1 MAPK8IP2 NOVA2 KHDC4 PAX2 H3C4 CACNA2D2 BNIP3 RSBN1 ITGA10 ZFHX2 PDE4B PPP2R5B LOC202181 SEMA7A SGK1 MFAP5 CNMD GFOD3P ST3GAL6 CKB PDE10A SLC43A3
ADRA1A RNF170 HTR1F MAG UAP1L1 COL8A1 ABCC2 ELOA2 CD69 KCNA3 GSPT2 APOE AIPL1 TUBB1 TNFSF11 AHSG SEMA3G ZFP30 GAS7 FHIT GPR15 CPLX2 MAST1 RNASE2 GIGYF2
PSORS1C1 H3C1 ZNF354A MSN GPC6 RET VCAN PDYN BMP2K BMP8A SLAMF1 BHMT2 PRKACG SLC22A6 ZNF141 NPY2R FXR2 SLC49A3 PRDM1 SULT2A1 SIRT4 IRF8 LAX1 HHCM CELA2A
FLCN POMT1 RBBP9 MAGED1 ZNF329 SCN10A PAX3 POU4F2 CCL27 PEBP1 ETS1 MED23 ANXA6 TAS2R3 NPY4R BAGE KCNH7 ZDHHC18 KLRG1 NDUFA13 MAGEB4 ERCC6 RAB40A AICDA BST1
MARCHF8 RAB3A GCAT NSG1 EVI2B HIVEP3 RNF144A DNAJB9 INSL4 DIRAS2 HIPK1 CST5 KCNJ10 GFPT2 KCNC2 SENP6 GRM4 KCNIP4 KLHL1 CMAHP RCVRN GYPA FCAR CTAGE1 GFRA2
NEUROD6 GAD2 DGKD MPP1 CPNE7 KCNJ9 IL37 H2BC8 PROM1 SERHL2 SAC3D1 ONECUT1 IL1RAPL1 SOX14 MYH8 ALDH1L1 FEM1B RNF43 CD177 SLC2A11 CHI3L1 SETDB1 LRP3 CRMP1 SSR1
PRTN3 MRPL20 KIAA0087 SSTR2 TUBB2B SSX1 CYB5R1 SLC38A12 DNAJC12 CSGALNACT2 FBXO40 DDX25 ARHGEF2 PYY SEC31B DIXDC1 SEC23A B3GNT4 ZNF506 CST7 GOLPH3L CCDC102B NOL4 PPP2R3B GFRA4
FBXL15 IL10 GZMA TLN1 STIM1 ARG1 TNN TLX3 SOSTDC1 ULBP1 PRDM9 PAX4 SPAG8 GPR88 BFSP1 TNS2 CCNE1 ATOH1 NOCT CAMP CLEC4M MICB FRZB SCAMP5 HSPA12A
CNNM1 TAAR5 AZGP1 MSI1 CHRM5 MATK PRDM16 SIKE1 KCNA5 ZNF484 PDGFRB RCN3 SCGB1A1 ANKRD10 CLDN18 GNAO1 TIGD6 BCL11B FGB FGG GNRH1 SPTA1 FLT1 HERC5 NFE2L1
LILRA3 IL9R PMCHL1 ATP6V0E2 INA DOK3 EN2 CYLC2 NAT9 CX3CL1 CSDE1 PDE2A P3H1 SMAD9 TEX14 FABP2 B3GAT3 ZC4H2 TGFBR1 HLA-DPA1 RIMBP2 H4C8 INHA XKR8 STMN2
PCP4 SYN3 NPY5R DSG1 CLN8 GABRA2 ESM1 RREB1 KCNIP2 MYLK KDR C5AR2 LDB1 DPM3 PCDHA6 RNF31 COLGALT2 ELOVL2 SLC30A4 GPM6B SOX12 TESC CDKN1C A2M COLEC12
F2 KLHL24 CDH4 GRM1 ADAMTS12 VAX2 KCNK12 SP140 KHK APBB1 SLIT2 PAOX NDUFV1 PLA2R1 TEKT2 KCNA2 KCTD17 ROR2 RASA3 MYO7B CRLF2 RANBP9 ZNF536 A4GNT ARNT2
UBE2NL PANK3 OR11A1 BARX1 BICD1 TRPS1 NEU3 TNNC2 FOXG1 VHL LOC157562 GABRP GPR22 STXBP1 ARC RNF2 COL4A2 KCND2 FEZF2 DNAAF11 COPE
